GO term: cytoplasmic dynein complex
Species: Candida albicans SC5314
Database: Gene Ontology annotations
Description: Any dynein complex with a homodimeric dynein heavy chain core that catalyzes movement along a microtubule. Cytoplasmic dynein complexes participate in many cytoplasmic transport activities in eukaryotes, such as mRNA localization, intermediate filament transport, nuclear envelope breakdown, apoptosis, transport of centrosomal proteins, mitotic spindle assembly, virus transport, kinetochore functions, and movement of signaling and spindle checkpoint proteins. Some complexes participate in intraflagellar transport. Subunits associated with the dynein heavy chain mediate association between dynein heavy chain and cargoes, and may include light chains and light intermediate chains.
Identifier: GO:0005868
Parent terms: is a dynein complex
Aspect: cellular component
Evidence codes: IBA biological aspect of ancestor

Genes annotated directly (2):
- CAALFM_CR10530WA (uncharacterized protein): part of, IBA
- CAALFM_C201440CA (dynein light chain): part of, IBA
